Organism: Homo sapiens
Source: Human Phenotype Ontology gene annotations

Genes with this phenotype in their diseases (24):
- TRMT2B (tRNA methyltransferase 2B): Juvenile amyotrophic lateral sclerosis (ORPHA:300605, frequent)
- SPTLC2 (serine palmitoyltransferase long chain base subunit 2): Juvenile amyotrophic lateral sclerosis (ORPHA:300605, frequent)
- GNE (glucosamine (UDP-N-acetyl)-2-epimerase/N-acetylmannosamine kinase): Juvenile amyotrophic lateral sclerosis (ORPHA:300605, frequent)
- SLC25A19 (solute carrier family 25 member 19): progressive demyelinating neuropathy with bilateral striatal necrosis (OMIM:613710, 2/4)
- ATP13A2 (ATPase cation transporting 13A2): Juvenile amyotrophic lateral sclerosis (ORPHA:300605, frequent)
- SPG11 (SPG11 vesicle trafficking associated, spatacsin): Juvenile amyotrophic lateral sclerosis (ORPHA:300605, frequent)
- ALS2 (alsin Rho guanine nucleotide exchange factor ALS2): Juvenile amyotrophic lateral sclerosis (ORPHA:300605, frequent)
- INS (insulin): Isolated permanent neonatal diabetes mellitus (ORPHA:99885, frequent)
- UBQLN2 (ubiquilin 2): Juvenile amyotrophic lateral sclerosis (ORPHA:300605, frequent)
- ALDH3A2 (aldehyde dehydrogenase 3 family member A2): Sjögren-Larsson syndrome (ORPHA:816, occasional)
- SORD (sorbitol dehydrogenase): Juvenile amyotrophic lateral sclerosis (ORPHA:300605, frequent)
- RPL10 (ribosomal protein L10): X-linked intellectual disability-cerebellar hypoplasia-spondylo-epiphyseal dysplasia syndrome (ORPHA:459070, occasional)
- SIGMAR1 (sigma receptor chaperone 1): Juvenile amyotrophic lateral sclerosis (ORPHA:300605, frequent)
- PDX1 (pancreatic and duodenal homeobox 1): Isolated permanent neonatal diabetes mellitus (ORPHA:99885, frequent)
- ERLIN1 (ER lipid raft associated 1): Juvenile amyotrophic lateral sclerosis (ORPHA:300605, frequent)
- GCK (glucokinase): Isolated permanent neonatal diabetes mellitus (ORPHA:99885, frequent)
- STAT3 (signal transducer and activator of transcription 3): Isolated permanent neonatal diabetes mellitus (ORPHA:99885, frequent)
- TARDBP (TAR DNA binding protein): Juvenile amyotrophic lateral sclerosis (ORPHA:300605, frequent)
- FUS (FUS DNA/RNA binding protein): Juvenile amyotrophic lateral sclerosis (ORPHA:300605, frequent)
- SYNE1 (spectrin repeat containing nuclear envelope protein 1): Juvenile amyotrophic lateral sclerosis (ORPHA:300605, frequent)
- ABCC8 (ATP binding cassette subfamily C member 8): Isolated permanent neonatal diabetes mellitus (ORPHA:99885, frequent)
- KCNJ11 (potassium inwardly rectifying channel subfamily J member 11): Isolated permanent neonatal diabetes mellitus (ORPHA:99885, frequent)
- WDR26 (WD repeat domain 26): Intellectual disability-seizures-abnormal gait-facial dysmorphism syndrome (ORPHA:513456, occasional)
- SPTLC1 (serine palmitoyltransferase long chain base subunit 1): Juvenile amyotrophic lateral sclerosis (ORPHA:300605, frequent)

Further genes annotated to more specific terms (228):
FHL1, CNTNAP1, GFPT1, INPP4A, REEP1, GJB6, SLC12A6, KIAA0319L, KLHL9, EIF5A, KCNK9, FKTN, DDHD2, FKBP10, MUSK, CPT2, DONSON, COL2A1, SDHAF1, ERLIN2, MEGF8, TRIM2, GLI3, UNC80, GNPTAB,
TGFB3, SGCG, MTMR14, TNNT1, MYBPC1, MMP1, CACHD1, BAG3, NEB, MEGF10, NFATC2, NSUN2, TMEM43, PPP2R5D, HLA-DRB1, ESCO2, GJB1, MT-TE, SLC6A1, DSP, MYOT, ADAMTS15, MYL2, ANO5, SRD5A3,
MAP3K7, FBN1, TPM2, CTDP1, SLC6A11, FIG4, SLC29A3, FILIP1, SLC10A7, MAP3K20, HACD1, BRF1, GNB2, NSD1, MYL11, PIEZO2, ALG2, SLC18A3, C19orf12, PLEC, PIGY, SCYL2, SPEG, PSMB8, GMPPB,
SLC26A2, CTSC, MAU2, NEDD4L, SDHA, KLC4, DMD, JUP, KY, GFM2, ERCC4, THOC2, COG8, DPM1, UFC1, FLNA, ERCC6, DNM2, JAG2, F8, PIGA, SLC39A8, TAF4, ALAD, PYROXD1,
FGFR3, ABCC9, TPM3, AMER1, PNPT1, TRPV4, BICD2, HSPB8, HINT1, CHRNG, CCN2, RYR1, ABHD12, ADSS1, IRF5, KAT6B, PSTPIP1, SNAP25, HSPG2, TBC1D2B, PHF6, HS2ST1, RNU4ATAC, LBR, EPG5,
CRPPA, GJB2, SGCA, GARS1, DDR2, SLC25A46, SLC6A9, PRG4, ACTA1, TGFB2, ADAT3, ERGIC1, SPTBN4, COL12A1, GNPAT, PTRH2, IPO8, NGLY1, SCARF2, CAPN3, SYNE2, JPH1, DST, VARS1, ITGA7,
MMP2, DYRK1A, COL25A1, SLC1A4, HRAS, CCR6, CHRNB1, ABCD1, NOD2, SLC39A14, C18orf32, SELENON, SYT2, SVIL, RTTN, CAV1, ANKLE2, ATP6V1E1, UBA1, MARS1, PLOD2, PLAAT3, COL7A1, SPTAN1, PI4KA,
SDHB, FKRP, LMNA, FDFT1, COL6A2, LMX1B, BCOR, PTDSS1, APC2, MYL1, PIK3R2, ERCC8, POMT1, LIFR, SCN4A, BCAS3, GNS, PIGN, SIK3, ORAI1, ZC4H2, COL6A3, FEM1B, ATP5F1D, ERCC1,
PTH1R, DPAGT1, TELO2, RMRP, EMD, ZBTB20, SLC25A4, LMBRD2, PPFIA3, COL6A1, DAG1, NT5C2, TTN, SDHD, ALG14, HNRNPA2B1, DHX16, PSAT1, TOR1AIP1, LGI4, SLC4A10, MYO9A, FBN2, MYH3, LARGE1,
OPA1, NALCN, BIN1

Phenotype: Lower-limb joint contracture
A limitation in the passive range of motion of a joint of the lower limb resulting from loss of elasticity in the periarticular tissues owing to structural changes of non-bony tissues, such as muscles, tendons, ligaments, joint capsules or skin.
Identifier: HP:0005750
Synonyms: Contractures of the joints of the lower limbs; Contractures, lower limbs
Parent terms: is a Limb joint contracture
Child terms with annotated genes: Hamstring contractures (9); Hip contracture (67); Congenital foot contractures (2); Adductor longus contractures (1); Knee flexion contracture (109); Foot joint contracture (160)
